# obsessive-compulsive disorder

Organism: Homo sapiens
Source: Harmonizome dataset GWASdb SNP-Disease Associations
Set type: disease
Association: gene-disease associations by manual GWAS curation
Measurement: genetic association by data aggregation from genome-wide association and other genetic association studies

An anxiety disorder characterized by recurrent, persistent obsessions or compulsions. Obsessions are the intrusive ideas, thoughts, or images that are experienced as senseless or repugnant. Compulsions are repetitive and seemingly purposeful behavior which the individual generally recognizes as senseless and from which the individual does not derive pleasure although it may provide a release from tension. (Experimental Factor Ontology, EFO_0004242)

Genes (283):
COL27A1, POLR3B, PHEX, ELMO1, RGS6, JADE2, SENP7, ME3, KCNV2, PAG1, CACNA2D2, MBP, STYX, CCDC40, TANK, MTUS1, RBFOX3, ZAP70, SYNPR, MUC16, FARP2, EPHX2, PTK2B, PICALM, RFFL,
HDLBP, UNC13C, COG6, KIAA1217, DLGAP1, RPS6KA2, ATP9A, FOXK2, ERLEC1, DLC1, ADARB2, MDGA2, LOC100507377, PALM2AKAP2, SEZ6L, ADCY2, ESRRG, LRRK2, NKAIN3, SRGAP3, EGFL6, RBFOX1, LEKR1, TLK1, BTG4,
SLC4A5, NIPAL1, DNAJC5, KDM5A, PSD3, CNTN4, LOC100134391, DSCC1, GLIS3, SNX24, NALF1, CERS2, PAIP2B, LINC00316, CDH13, RASGEF1A, FREM1, GALK2, ASAP1, BCAS4, CSMD1, MLIP, CTPS2, LDB3, SIRPA,
CNTN1, KCNH2, ZBTB16, ANXA10, SMAD7, BPIFC, PAX3, CAMKMT, MED12L, ARID1B, BSN, NTRK3, EDA, LOC145845, CHRNA2, CTDSPL, LINGO2, NTN1, OSMR, TAFA1, MAGI1, TBC1D7, LAYN, ASB1, LPO,
LONRF3, RAP1GDS1, SLC6A11, CLEC7A, CSGALNACT2, AFAP1L1, LOC349160, SMG1, LOC284788, CHST11, ZNF423, MPO, TAP1, RBMS1, LHFPL3, LRP1B, GLP2R, SNTG2, CNTN5, CMIP, THSD4, SLC25A21, CA10, TRAK1, SNTG1,
SEMA6A, SUCLG2, KCNIP4, TMEFF2, RPS15A, TOGARAM1, NAV2, TRAM2, BCAS1, FAM124B, SPAG16, C12orf42, GABRG3, OSBPL10, PDGFRL, TENM2, MEF2C, DGKB, CAPS2, CLEC4A, VILL, MAST4, AGR3, ANO7, SEPTIN2,
VWA8, PCLO, ADGRF3, ARHGAP15, COL23A1, FHOD3, LINC01588, DNAI2, ABCC9, MDN1, GALM, SLC13A3, ZDHHC14, DLG2, CLECL1, LOC100288181, PRICKLE2, RELN, SH3GL2, TCF7L1, GAS6, SGMS1, ANO4, ANXA9, CCDC12,
HDAC9, AKAP6, ESRRB, SEL1L2, KLHL3, MACROD2, CACNA1A, LOC100506446, FGF14, ZNF816, PREX1, SLC35F1, CFAP58, STK31, SLC1A1, VTI1A, FHAD1, GORASP2, WDSUB1, POLA1, SORL1, COL6A2, RARRES1, NTM, MTUS2,
TSHZ2, MORN5, CLSTN2, VWC2L, SH3TC2, ZNF681, GLG1, PUM1, CNTNAP2, LINC00583, AMPD3, RHOA, EXOC4, AKAP13, FHIT, TAFA4, SLC9A2, GRM7, ATP1A4, ADD1, SEMA6D, GABRG1, AFF3, LPP, TMTC1,
RAB3C, LINC01550, MAGI2, ATRNL1, CCDC146, SECISBP2L, ZNF365, ACVR1, KDM4D, HCN1, RBM45, PRKCH, SPPL3, ROR2, EPB41, HTR4, ADGRG1, TSPAN9, SYK, SLC38A1, SLC35H1, PSMA8, SP100, ZNF638, PPM1E,
ACYP2, GALNT10, TRDN, SLC22A4, CELF2, PRDM16, ATP2C2, DOCK2, TAF2, DHX57, TTC39C, DOK6, CRTC3, PCDH9, KRT4, AGBL1, DMD, CUBN, TEX14, GDPD4, FBN2, SLC12A8, PRKCE, RCSD1, P2RY14,
GPC4, PDE4D, MATN2, NRG1, ANXA6, DIO3, TRPC4, MRPL19

Link: http://jjwanglab.org/gwasdb/gwasdb2/gwasdb2/go_trait/DOID:10933
